Late rpcs, Retina
Mus musculus, singleCellBase

Papers: Single-Cell RNA-Seq Analysis of Retinal Development Identififies NFI Factors as Regulating Mitotic Exit and Late-Born Cell Specifification
Tissue: Retina

Markers, PMID 31128945 (5):
Crym Nfib Ca2 Nfia Nfix

Markers, PMID 31128945 (5):
- Nfib (nuclear factor I/B)
- Crym (crystallin, mu)
- Nfix (nuclear factor I/X)
- Ca2 (carbonic anhydrase 2)
- Nfia (nuclear factor I/A)
